positive regulation of cell fate commitment
Mus musculus, Gene Ontology annotations

Any process that activates, maintains or increases the frequency or rate of cell fate commitment. Cell fate commitment is the commitment of cells to specific cell fates and their capacity to differentiate into particular kinds of cells. Positional information is established through protein signals that emanate from a localized source within a cell (the initial one-cell zygote) or within a developmental field.

Identifier: GO:0010455
Parent terms: is a regulation of cell fate commitment; is a positive regulation of cell differentiation
Regulates: positively regulates cell fate commitment
Child terms with annotated genes: positive regulation of cell fate specification (4); positive regulation of T-helper 17 cell lineage commitment (5)
Aspect: biological process
Evidence codes: IMP mutant phenotype

Genes annotated directly (2):
- Spdef (SAM pointed domain containing ets transcription factor): acts upstream of or within, IMP (positively regulates cell fate commitment) PMID:19759516
- Nkx6-2 (NK6 homeobox 2): acts upstream of or within, IMP (positively regulates cell fate commitment) PMID:11567614

Further genes annotated to more specific terms (9):
Fgf2, Wnt3a, Brd4, Pax6, Brd2, Gfi1, Il23a, Opa1, Ep300
